autosomal recessive congenital ichthyosis 3
Rattus norvegicus, Rat Genome Database disease ontology annotations

An autosomal recessive congenital ichthyosis characterized by mild ichthyosis, fine scales on the scalp, face, trunk and limbs, dark brown adherent scales on the neck, elbow and knees, and hypohydrosis that has material basis in homozygous or compound heterozygous mutation in the ALOXE3 gene on chromosome 17p13.

Identifier: DOID:0060711
Synonyms: ALOXE3-RELATED CONDITION; ARCI3; COLLODION BABY, SELF-HEALING; lamellar ichthyosis 5; lamellar ichthyosis type 5; LI5
Parent terms: is a autosomal recessive congenital ichthyosis
Evidence codes: ISO sequence orthology

Genes annotated directly (1):
- Aloxe3 (arachidonate epidermal lipoxygenase 3): ISO from CTD; ISO from OMIM; ISO from ClinVar PMID:11773004
